microRNA set: GO0017128 phospholipid scramblase activity
Species: Homo sapiens
Database: miEAA, miRWalk GO mature

microRNAs (10):
hsa-miR-103a-3p, hsa-miR-10a-5p, hsa-miR-124-3p, hsa-miR-132-3p, hsa-miR-149-5p, hsa-miR-15b-5p, hsa-miR-16-5p, hsa-miR-18a-3p, hsa-miR-335-5p, hsa-miR-99a-5p
